Organism: Mus musculus
Source: Mouse Genome Informatics, Mammalian Phenotype annotations of single-gene genotypes

Genes whose perturbation gives this phenotype (28):
- Abi2 (abl interactor 2): Abi2<tm1Pen>/Abi2<tm1Pen> PMID:15572692
- Apc2 (APC regulator of WNT signaling pathway 2): Apc2<tm1Mno>/Apc2<tm1Mno> PMID:22573669
- Arid1b (AT-rich interaction domain 1B): Arid1b<em1Iha>/Arid1b<+> PMID:28867767
- Bicd2 (BICD cargo adaptor 2): Bicd2<tm1.1Hgrd>/Bicd2<tm1.1Hgrd> PMID:24614806
- Clstn3 (calsyntenin 3): Clstn3<tm1.1Amcr>/Clstn3<tm1.1Amcr> PMID:24094106
- Dab1 (disabled 1): Dab1<tm1Cpr>/Dab1<tm3.1Cpr> PMID:11830577; Dab1<tm1Cpr>/Dab1<tm1Cpr> PMID:11830577; Dab1<tm2Cpr>/Dab1<tm2Cpr> PMID:11830577
- Dcx (doublecortin): Dcx<tm1Caw>/Y PMID:12196578; Dcx<tm1Caw>/Dcx<+> PMID:12196578
- Dpysl4 (dihydropyrimidinase-like 4): Dpysl4<tm1Ttq>/Dpysl4<tm1Ttq> PMID:17785607
- Eml1 (echinoderm microtubule associated protein like 1): Eml1<tm1.2Ics>/Eml1<tm1.2Ics> PMID:31173351
- Epg5 (ectopic P-granules 5 autophagy tethering factor): Epg5<tm1Ygz>/Epg5<tm1Ygz> PMID:23479740
- Fyn (Fyn proto-oncogene, Src family tyrosine kinase): Fyn<tm1Sor>/Fyn<tm1Sor> PMID:1361685; Fyn<tm1Sor>/Fyn<tm1Sor> PMID:9114065
- Gli3 (GLI-Kruppel family member GLI3): Gli3<Pdn>/Gli3<Pdn> PMID:8026071
- Kcnj6 (potassium inwardly-rectifying channel, subfamily J, member 6): Kcnj6<wv>/Kcnj6<wv> PMID:8574680
- Klk8 (kallikrein related-peptidase 8): Klk8<tm1Shio>/Klk8<tm1Shio> PMID:11273653
- Lmx1a (LIM homeobox transcription factor 1 alpha): Lmx1a<dr-J>/Lmx1a<dr-J> PMID:1638738
- Lrp8 (low density lipoprotein receptor-related protein 8, apolipoprotein e receptor): Lrp8<tm1Her>/Lrp8<tm1Her> PMID:17330141
- Lyst (lysosomal trafficking regulator): Lyst<bg>/Lyst<bg> PMID:1523694
- Ncam1 (neural cell adhesion molecule 1): Ncam1<tm1Mag>/Ncam1<tm1Mag> PMID:8274281
- Nr4a3 (nuclear receptor subfamily 4, group A, member 3): Nr4a3<tm1Omc>/Nr4a3<tm1Omc> PMID:15456880
- Pafah1b1 (platelet-activating factor acetylhydrolase, isoform 1b, subunit 1): Pafah1b1<tm1Awb>/Pafah1b1<tm2Awb> PMID:9697693; Pafah1b1<tm1Awb>/Pafah1b1<+> PMID:17330141
- Pik3r4 (phosphoinositide-3-kinase regulatory subunit 4): Pik3r4<mbe>/Pik3r4<mbe> PMID:29311744
- Pou1f1 (POU domain, class 1, transcription factor 1): Pou1f1<dw-J>/Pou1f1<dw-J> PMID:9779941
- Reln (reelin): Reln<rl>/Reln<rl> PMID:11830577; Reln<rl-tg>/Reln<rl-tg> PMID:7972007
- Tnr (tenascin R): Tnr<tm1Msch>/Tnr<tm1Msch> PMID:12532406
- Tuba1a (tubulin, alpha 1A): Tuba1a<Jna>/Tuba1a<+> PMID:17218254
- Ywhae (tyrosine 3-monooxygenase/tryptophan 5-monooxygenase activation protein, epsilon polypeptide): Ywhae<tm1Awb>/Ywhae<tm1Awb> PMID:12796778
- Ywhaz (tyrosine 3-monooxygenase/tryptophan 5-monooxygenase activation protein, zeta polypeptide): Ywhaz<Gt(OST432062)Lex>/Ywhaz<Gt(OST432062)Lex> PMID:22124272
- Zbtb18 (zinc finger and BTB domain containing 18): Zbtb18<tm1Haok>/Zbtb18<tm1Haok> PMID:19409883

Further genes annotated to more specific terms (44):
- Adgrb1 (adhesion G protein-coupled receptor B1)
- Ap5z1 (adaptor-related protein complex 5, zeta 1 subunit)
- Atp1a3 (ATPase, Na+/K+ transporting, alpha 3 polypeptide)
- C1qa (complement component 1, q subcomponent, alpha polypeptide)
- Cacng8 (calcium channel, voltage-dependent, gamma subunit 8)
- Caln1 (calneuron 1)
- Cd81 (CD81 antigen)
- Cdh2 (cadherin 2)
- Cdk5r1 (cyclin dependent kinase 5, regulatory subunit 1)
- Clcn3 (chloride channel, voltage-sensitive 3)
- Clcn7 (chloride channel, voltage-sensitive 7)
- Cln3 (CLN3 lysosomal/endosomal transmembrane protein, battenin)
- Cpeb3 (cytoplasmic polyadenylation element binding protein 3)
- Crmp1 (collapsin response mediator protein 1)
- Csf1 (colony stimulating factor 1 (macrophage))
- Ctnna2 (catenin alpha 2)
- Dlg4 (discs large MAGUK scaffold protein 4)
- Efna3 (ephrin A3)
- Ehmt1 (euchromatic histone methyltransferase 1)
- Eif4ebp2 (eukaryotic translation initiation factor 4E binding protein 2)
- Fmr1 (fragile X messenger ribonucleoprotein 1)
- Fus (fused in sarcoma)
- Gmppa (GDP-mannose pyrophosphorylase A)
- Hdac2 (histone deacetylase 2)
- Hld (hippocampal lamination defect)
- Ireb2 (iron responsive element binding protein 2)
- Islr2 (immunoglobulin superfamily containing leucine-rich repeat 2)
- Kalrn (kalirin, RhoGEF kinase)
- Klf7 (Kruppel-like transcription factor 7 (ubiquitous))
- Mapt (microtubule-associated protein tau)
- Ndel1 (nudE neurodevelopment protein 1 like 1)
- Pten (phosphatase and tensin homolog)
- Shank1 (SH3 and multiple ankyrin repeat domains 1)
- Slc1a2 (solute carrier family 1 (glial high affinity glutamate transporter), member 2)
- Spg11 (SPG11, spatacsin vesicle trafficking associated)
- Stam (signal transducing adaptor molecule (SH3 domain and ITAM motif) 1)
- Susd4 (sushi domain containing 4)
- Syn1 (synapsin I)
- Syngap1 (synaptic Ras GTPase activating protein 1 homolog (rat))
- Szt1
- tmgc5
- Trib2 (tribbles pseudokinase 2)
- Usp14 (ubiquitin specific peptidase 14)
- Ythdf1 (YTH N6-methyladenosine RNA binding protein 1)

Phenotype: abnormal hippocampus pyramidal cell layer
any structural anomaly of the cytoarchitectural term denoting the layer of the hippocampus in which pyramidal cells are predominant. Its location is superficial to the Stratum oriens; it is deep to the Stratum radiatum in area CA1 and area CA2 and deep to the Stratum lucidum in area CA3
Identifier: MP:0008284
Synonyms: abnormal stratum pyramidale morphology
Parent terms: is a abnormal hippocampus layer morphology
Child terms with annotated genes: abnormal hippocampus pyramidal cell morphology (58)
